Gene list: Salt-Sensitive Hypertension MP:0004217
Species: Mus musculus
Database: Enrichr library MGI Mammalian Phenotype Level 4 2024
Set type: genes associated with a phenotype
Resource: http://www.informatics.jax.org/

Genes (9):
- Corin (corin, serine peptidase)
- CYP2C23P
- CYP4A11
- Gata5 (GATA binding protein 5)
- Klhl3 (kelch-like 3)
- Map3k15 (mitogen-activated protein kinase kinase kinase 15)
- Nedd4l (neural precursor cell expressed, developmentally down-regulated gene 4-like)
- Nppa (natriuretic peptide type A)
- Scnn1b (sodium channel, nonvoltage-gated 1 beta)
